# GO0000175 3 5 exoribonuclease activity

Organism: Homo sapiens
Source: miEAA, miRWalk GO mature

microRNAs (14):
- hsa-miR-1-3p
- hsa-miR-124-3p
- hsa-miR-155-5p
- hsa-miR-18a-3p
- hsa-miR-192-5p
- hsa-miR-215-5p
- hsa-miR-26b-5p
- hsa-miR-30a-3p
- hsa-miR-30c-5p
- hsa-miR-31-5p
- hsa-miR-335-5p
- hsa-miR-484
- hsa-miR-671-3p
- hsa-miR-7-5p
